trigeminal nerve morphogenesis
Danio rerio, Gene Ontology annotations

The process in which the anatomical structure of the trigeminal nerve is generated and organized. The trigeminal nerve is composed of three large branches. They are the ophthalmic (V1, sensory), maxillary (V2, sensory) and mandibular (V3, motor and sensory) branches. The sensory ophthalmic branch travels through the superior orbital fissure and passes through the orbit to reach the skin of the forehead and top of the head. The maxillary nerve contains sensory branches that reach the pterygopalatine fossa via the inferior orbital fissure (face, cheek and upper teeth) and pterygopalatine canal (soft and hard palate, nasal cavity and pharynx). The motor part of the mandibular branch is distributed to the muscles of mastication, the mylohyoid muscle and the anterior belly of the digastric. The mandibular nerve also innervates the tensor veli palatini and tensor tympani muscles. The sensory part of the mandibular nerve is composed of branches that carry general sensory information from the mucous membranes of the mouth and cheek, anterior two-thirds of the tongue, lower teeth, skin of the lower jaw, side of the head and scalp and meninges of the anterior and middle cranial fossae.

Identifier: GO:0021636
Parent terms: is a cranial nerve morphogenesis; part of trigeminal nerve development
Aspect: biological process
Evidence codes: IMP mutant phenotype

Genes annotated directly (1):
- cad (carbamoyl-phosphate synthetase 2, aspartate transcarbamylase, and dihydroorotase): acts upstream of or within, IMP PMID:24280100
